Organism: Homo sapiens
Source: Enrichr library Rummagene transcription factors
Set type: gene sets mined from supplementary tables of open-access papers
Resource: https://rummagene.com/

Genes (277):
RPL8 PRDX1 SIAH2 CGAS DHODH AHCY IL6 TNFAIP3 STING1 MGST1 MLLT1 ABCC5 FBXW7 CISD2 HRAS IDH1 HIF1A SLC40A1 SELENOI BRPF1 GSTZ1 FADS2 AMN LCE1E CP
ATF2 KDM4A RBMS1 ALOX15 PARP12 LONP1 DUOX2 COPZ1 PDSS2 DCAF7 PEX3 GPX4 PML PARP10 MMD PTGS2 EMC2 ETV4 POM121L12 PAQR3 PARP3 DDR2 VDAC2 NOX3 LCE1F
SRSF9 BRD4 PRKAA1 BRDT POR CHMP6 ALOX12 CDH1 BEX2 GRIA3 SCD CHP1 SMG9 SUV39H1 CDCA3 BCAT2 ADAM23 GOT1 LCN2 HSF1 ACADSB BECN1 TP53 LIFR CLTRN
CPEB1 FADS1 GCH1 KEAP1 AGPAT3 BAP1 CIRBP NCOA3 GCLC FXN TRIB2 GDF15 CREB5 SNCA PEDS1-UBE2V1 ALOX12B CS ALOX5 SOCS1 ACSL4 P4HB NR5A2 ABCC1 AKR1C2 LYRM1
TF CAMKK2 GSK3B ABHD12 WWTR1 RRM2 PIK3CA PARK7 MYCN SREBF1 NFS1 HSPB1 OSBPL9 GSTM5 NOX1 AR USP11 LAMP2 PDK4 KRAS PRDX6 STK11 PTPN18 TP63 ACSL3
KIF20A FTH1 SLC39A7 SIRT1 BRD2 USP35 TFRC PARP14 AKT1S1 ELOVL5 ALOX15B SQSTM1 ALOXE3 PARP2 CREB1 CISD3 TFAM ATM CD82 KDM3B CYBB KLHDC3 SREBF2 CBS RARRES2
PEX2 NRAS PEDS1 DNAJB6 STAT3 CREB3 PARP16 KDM5A SLC11A2 MYB PLA2G6 PARP4 MUC1 PRKCA PTEN AIFM2 YAP1 RPTOR HDDC3 GSTM1 PHKG2 CDO1 DUOX1 MAPK8 CDKN1A
EZH2 ARF6 GALNT14 CYGB DECR1 INTS2 EGFR FTMT FTL FAR1 NUPR1 VCP SMPD1 TFAP2A SLC1A5 ATF3 CD44 MTCH1 NEDD4L ZEB1 PGD PEX6 NDRG1 TAFAZZIN FH
CHAC1 SRC MPC1 TIMM9 NF2 ACSL1 PARP6 TGFBR1 CYB5R1 AKR1C3 LPCAT3 CISD1 PROM2 MLST8 CAV1 MEF2C MTF1 LCE1C ACSF2 ATP5MC3 TOR2A ISCU CHMP5 PPARA TRIM26
SLC7A11 G6PD FABP4 IREB2 MTOR PARP9 BEX1 AEBP2 MDM4 AGPS HMOX1 SMAD7 PANX2 PARP8 AKR1C4 IFNG GPAT4 PARP11 PEBP1 PARP1 PRKAA2 PHF21A LCE1B ELAVL1 NCOA4
PEX12 SIRT6 SIRT3 QSOX1 CA9 KLF2 YTHDC2 MAPK1 ACO1 OTUB1 AKR1C1 TRIM46 DLD MAPK3 TGFB1 PTPN6 CDC25A NEDD4 ACVR1B TTPA MICU1 MIB1 BRD3 ATF4 MDM2
NOX4 NR4A1

Gene set: PMC9846571-Table 1.xls-1-NFE2L2 NFE2L2
Study: PMC9846571
